AHR (aryl hydrocarbon receptor)
Homo sapiens, ChEA3 tissue library, osteoblast

Content: genes co-expressed with the factor in samples of this tissue

Co-expressed genes (300):
PLEKHM3 JMY ARHGEF12 CYP1B1 BMPR1A ELK4 ZNF615 ZNF624 TRAPPC8 PDE5A RALGAPA1 RB1CC1 PIKFYVE PTPRG SERAC1 GALNT1 VPS13B MKLN1 EYA4 UBR2 ZNF570 ZNF181 DCUN1D1 ZBTB37 ZYG11B
MED13 FRS2 TBCEL BRD10 ZNF566 SNX13 ZNF621 ZFYVE16 SGMS1 SETX ZRANB1 TDRD3 RNF13 SNRK KIDINS220 DMXL1 SESTD1 ACAP2 PTPN4 ZBTB10 FAT4 WDR7 SHPRH GAB1 NCOA2
CAMSAP2 TBC1D12 DOP1A ZNF81 CPLANE1 RP11-113D6.10 RAB33B ZNF529 EBF1 PPM1H HECTD1 IDE USP34 DCAF17 MAF SLC30A4 ZFYVE9 ZXDB ULK2 FAM135A MCC DSTYK ARHGAP21 XRN1 PEAK1
SLC30A1 ZNF623 MIA3 FER FGF14 NR1D2 ZNF708 LRRC37A16P ATG2B ZBTB41 MPDZ ZNF573 CFAP97 CDC42BPA LURAP1L EPS15 MAN1A2 CMTR2 ZBTB44 NF1 ATF2 ZC3H11A INO80D EFR3A ZNF638
GABPA EXOC6B SLFN5 LCA5 PPM1A NHLRC2 PHACTR2 INPP4A HMCN1 TRAM1 ANKIB1 TANK BLTP1 UBE2D4 ZNF879 ZNF236 SCAF11 USP24 VPS13D TBC1D5 WDFY3 TOR1AIP1 TRPM7 FBXL17 SLC23A2
EPC2 SPG11 KIF27 BNIP2 LATS1 ATAD2B ZNF329 RAP2A SMAD4 NAA30 PDZD8 ADCY9 RAPGEF2 ZNF776 SEL1L IARS1 PHF20L1 SRGAP2C ZNF148 PHC3 SLC71A1 NUFIP2 GSK3B ZNF510 RAB30
ATMIN PTPRK NSMAF BRAF TNKS2 HYCC2 ARHGAP12 TOGARAM1 TRIM13 DNAH10 TNKS ROCK2 DDI2 SEPSECS TRAPPC11 SOS2 DNAH10OS TRIM4 RAB11FIP1P1 ANKRD50 USP25 ZSCAN31 KMT2C ANKRD13C CLIP4
PRRX1 ZNF398 RNF180 TXNDC16 TAOK1 FOXC1 SMG1 USP9X RBMS3 JAK2 LNPEP ZNF800 TMEM106B ZNF322 GOLM2 ZNF548 EPC1 ZFAND4 RP11-507K12.1 PYGO1 UBE4A ZZZ3 CDH11 MIER1 RASGEF1B
TTBK2 KIFAP3 PCGF5 FAM13B CYP2U1 ZNF28 ATM RNASEL ZNF252P DNAJC13 SNX21 ZNF652 EFCAB7 KIAA0232 ZNF354C GHR PRSS23 FBXO25 RIMOC1 ZNF836 HMBOX1 FBXO3 STXBP5 MYO9A SLC35A5
ZNF491 ALPK2 AHCYL2 VPS50 HIPK3 FBXL4 PTAR1 ASH1L STAM2 TPP2 MIB1 PHKB TULP4 DNAJB14 TEX35 CHIC1 RAB11FIP2 NOTCH2 RALGAPB SKIC3 MINDY4 CGGBP1 OLFML1 PFKFB2 WASHC4
TMX2P1 SPAST EXOC4 VPS8 XPOT MATCAP2 MTDH EEA1 AGGF1 ZNF780A N4BP2 WDR35 ZNF780B ZNF484 PALS2 PIGN CAPN7 POLK UBN2 GNAQ RESF1 DIS3L PIK3C2A ZNF136 TCP11L2
SPPL2A RBM12B ZFX ZNF91 AFTPH MBD5 ZKSCAN8 SLC30A7 ZBTB11 APOL6 JMJD1C MAP3K2 PLEKHA8 DST ALS2 SIK2 ZNF441 ADSS2 DPP8 KRIT1 CALHM5 ZNF559 SOX4 ZXDA MGA
